Organism: Mus musculus
Source: MSigDB 2026.2.Mm, Mammalian Phenotype Ontology

Members (18):
- Rsad2 (radical S-adenosyl methionine domain containing 2)
- Cish (cytokine inducible SH2-containing protein)
- Plpp6 (phospholipid phosphatase 6)
- Zfp35 (zinc finger protein 35)
- Icosl (icos ligand)
- Col10a1 (collagen, type X, alpha 1)
- Map4k3 (mitogen-activated protein kinase kinase kinase kinase 3)
- Pgap3 (post-GPI attachment to proteins 3)
- Slc1a5 (solute carrier family 1 (neutral amino acid transporter), member 5)
- C3ar1 (complement component 3a receptor 1)
- Bhlhe41 (basic helix-loop-helix family, member e41)
- Il4 (interleukin 4)
- Tslp (thymic stromal lymphopoietin)
- Card11 (caspase recruitment domain family, member 11)
- Il13 (interleukin 13)
- Il17ra (interleukin 17 receptor A)
- Batf (basic leucine zipper transcription factor, ATF-like)
- Stat6 (signal transducer and activator of transcription 6)

Gene list: MP_ABNORMAL_T_HELPER_2_CELL_DIFFERENTIATION
atypical production of or inability to produce the type of T-helper cell whose cytokine production promotes defense against extracellular parasites and humoral immune responses typical of allergy
Exact source: MP:0008092
